# positive regulation of neuron death (GO:1901216)

Organism: Caenorhabditis elegans
Source: WormEnrichr library GO Biological Process 2018
Set type: genes annotated to a Gene Ontology biological process

Genes (9):
gst-1 csp-3 jnk-1 smf-1 tra-1 dat-1 wdr-23 ced-3 csp-1
